# THROMBOCYTOPENIA 1 (disorder)

Organism: Homo sapiens
Source: DisGeNET, all sources
Class: Disease or Syndrome

Score 0.3 or more (1):
WAS

Score below 0.1, mostly text-mined (29):
GATA1 WIPF1 ACTB CD34 THPO ZFPM1 BDNF CAT CNR1 ERBB2 FCGR3A FCGR3B FLI1 FLNA HMOX1 IFNG IL2 IRAK1 MYH9 NFE2L2 PAEP PPARA SOD1 TIMP1 BFSP2
CIB1 NELFCD INTS8 MIR150

UMLS: C1839163
